Organism: Homo sapiens
Source: miEAA, miRWalk Pathways mature

microRNAs (22):
hsa-miR-193b-3p, hsa-miR-148b-3p, hsa-miR-99b-5p, hsa-miR-18a-5p, hsa-miR-204-5p, hsa-miR-503-5p, hsa-miR-1-3p, hsa-miR-215-5p, hsa-miR-92a-3p, hsa-miR-935, hsa-miR-26b-5p, hsa-miR-124-3p, hsa-miR-15b-5p, hsa-miR-335-5p, hsa-miR-34a-5p, hsa-let-7b-5p, hsa-miR-24-3p, hsa-miR-149-5p, hsa-miR-192-5p, hsa-miR-93-3p, hsa-miR-145-5p, hsa-miR-222-3p

microRNA set: hsa00790 Folate biosynthesis
